# hypotrichosis-lymphedema-telangiectasia-renal defect syndrome

Organism: Caenorhabditis elegans
Source: Alliance of Genome Resources disease annotations
Evidence codes: IEA electronic annotation

A syndrome characterized by onset in childhood of progressive hypotrichosis, lymphedema, telangiectasia, and renal defects that has material basis in heterozygous mutation in the SOX18 gene on chromosome 20q13.33.

Associated genes (1):
- sox-4 (Sex-determining region Y protein): implicated via orthology, IEA based on SOX18 (Hsa)

Identifier: DOID:0111360
Synonyms: cutaneous telangiectasia, sparse hair and membranoproliferative glomerulonephritis; glomerulonephritis, sparse hair, telangiectases; glomerulonephritis with sparse hair and telangiectases; HLT-renal defect syndrome; HLTRS; hypotrichosis-lymphedema-telangiectasia-membranoproliferative glomerulonephritis syndrome
Parent terms: is a autosomal dominant disease; is a hypotrichosis-lymphedema-telangiectasia syndrome; is a syndrome; is a membranoproliferative glomerulonephritis; is a alopecia
